ZNF768 (zinc finger protein 768)
Homo sapiens, ChEA3, ARCHS4 co-expression library

Content: the 300 genes whose expression follows the factor's most closely across public RNA-seq samples

Co-expressed genes (300):
MAZ PRRC2A FBXL19 U2AF2 EEF2 SCRIB RNF40 ZNF598 TAOK2 PRKCSH CLUH HNRNPL NACC1 DVL1 SMG5 PRPF19 CENPB HDGF BAG6 TRIM28 MTA1 ZNF512B LMNB2 NELFB KDM5C
REPIN1 INTS1 ERF HNRNPUL1 EIF4G1 ZNF703 GANAB CARM1 INPPL1 SCAF1 TRAF7 IRAK1 PTPA NFE2L1 UPF1 IRF2BP1 AKT1 APH1A BTBD2 GTF3C1 STRN4 ATAD3A VARS1 UBE2M DAZAP1
SNRNP70 TMEM259 SLC2A4RG GCN1 FBRSL1 UBA1 MOGS SLC4A2 SMARCD2 RPS2 SSRP1 CIZ1 HCFC1 AKT1S1 PES1 PRRC2B INCENP NEURL4 PCNX3 LRRC59 ZC3H7B MYBBP1A PSMD3 ZNF865 UBQLN4
CHERP PKN1 SF3A2 BLTP2 CDK16 MGAT4B DUS1L ANKRD52 KIF1C CPSF1 STK11 GIPC1 ATN1 SLC25A10 MTA2 PRPF8 ZNF787 PRR12 FBRS ILF3 RANGAP1 RAD23B SZRD1 HIRA SBF1
NOP9 GNB2 RNF187 SYMPK HNRNPAB RAVER1 ARFGAP1 LONP1 SREBF2 ARHGDIA ATXN2L CSNK1E ZNF664 EIF3C USP5 LSM14B ZNF282 SENP3 SETD1A ACIN1 ANAPC2 LZTS2 UBTF TELO2 RECQL4
ESRRA ATXN7L3 WIZ GSK3A POLRMT CDC42BPB FKBP4 CIC ZNF777 NOC2L TBC1D9B MAP2K2 SUPT6H DDX54 MLLT1 INO80E GOLGA2P7 AP3D1 RPL8 CTDNEP1 ATF4 HNRNPUL2-BSCL2 HDLBP RAB1B SART1
PKN3 PIK3R2 PPP6R1 USP19 PLXNB2 YBX1 KLF16 MFN2 RAI1 CAPN15 SRCAP TNRC18 TTLL12 MAST2 P4HB EIF3B ZNF358 B4GALT2 SEC16A ABL1 SLC27A4 KIFC1 FAM168B TAF15 RAB35
RPL7A POLD1 GRINA LRP5 POM121 PLCB3 PTPN23 SRRT E2F1 DCAF15 SRRM2 PRKACA CSNK1G2 LRP3 SLC39A7 SH3GL1 LARP1 PBX2 YKT6 AP1S1 THOP1 DLST PIEZO1 CNOT12 PTMS
BOP1 MBD3 DNM2 TSSK5P PACSIN3 CAPNS1 EEF1A2 H1-10 SH3GLB2 CDT1 REXO1 RCC2 TNPO2 SDF4 EEF1G DDB1 DHX37 ACTN4 CEP170B PKD1P1 CAD GATAD2A NCOR2 ADAM15 NHSL3
MDC1 ZDHHC8 GLYR1 CANT1 LMNB1 WDR5 NCLN TCF3 KHSRP ALYREF PPP1R26 H2AX ZNF629 FLII RPS2P5 SND1 LRFN4 MINK1 ENTR1 GNB1 SF3B2 NCAPD2 PTPRU RABL6 SF3A1
SF1 TPRN TRAP1 PFKL CHD4 DVL3 BSG CNOT3 DAPK3 AHCY TBC1D10B KMT2B CCAR2 EIF4H ELOCP4 NMTRS-TGA3-1 IGHD1-1 IGHD1-14 IGHD1-20 IGHD1-26 IGHD1-7 IGHD1OR15-1A IGHD1OR15-1B IGHD2-21 IGHD4-11
IGHD4-17 IGHD4-23 IGHD4-4 IGHD4OR15-4A IGHD4OR15-4B IGHD5-12 IGHD5-18 IGHD5-24 IGHD5-5 IGHD5OR15-5A IGHD5OR15-5B IGHD6-13 IGHD6-19 IGHD6-25 IGHD6-6 IGHD7-27 IGHVIII-22-2 TRBD1 TRDD1 TRDD2 TRDD3 UBALD1 TRIM60P10Y CPSF7 JPT2
